Organism: Homo sapiens
Source: ChEA3 tissue library, heart
Content: genes co-expressed with the factor in samples of this tissue

Co-expressed genes (300):
VEZF1, FOXJ3, ASF1A, USP7, GUF1, ZNF682, RPRD2, CEP95, C5orf22, MSL2, MED17, CCNI, ERI2, KIAA1143, POLR3F, RBM28, LSM14A, SP1, SLC38A1, RNF38, KANSL2, MTNAP1, CTCF, EPC2, ABI2,
TJP1, VEZT, ATXN2, RRP15, SNX5, TNRC6A, NUP153, SUPT7L, ZNF577, CCNT2, WBP11, DDX18, TAF9B, MRTFB, TNRC6C, KMT5B, PRPF38A, HTATSF1, RP11-278C7.1, CSPP1, WDFY2, RBM27, GPALPP1, BRAP, EMSY,
PSME3IP1, DZIP3, TADA1, PPP4R3A, SUDS3, PPP1CC, COX15, WDR20, MTPAP, PHACTR4, MASP2, SPX, RPAP3, RBM26, U2SURP, SENP2, ZNF207, MAPK1IP1L, MAP2K4, GPATCH8, DNAJC21, ZNF195, RNF34, TTF1, KBTBD2,
LIN52, RARB, GPBP1, EDARADD, TLK2, FXR1, PHF10, CELF1, BAZ1B, BTF3L4, PIK3C2B, SRRM1, MRPL42, RIC8B, ICE2, LIN54, RCOR3, MLLT10, CRYZL1, PTCD2, CASP2, ELF2, RBM33, ANAPC7, USP51,
ZNF507, SEC24B, TADA2A, ZNF606, YWHAE, UBE2G1, PIGC, MCM8, HEATR6, EIF2B1, SNRNP48, UFL1, PRKAB2, SLX4IP, PCDH7, ATP6V0A2, EIF4G2, TCERG1, MARCHF6, MPHOSPH9, MDM4, THRAP3, MTRF1, BPNT2, ZNF318,
ZNF134, HAT1, ARMC1, PMPCB, RBM12, POLR3B, RBSN, LARP1B, SMC1A, DDX1, OGA, MRS2, PHAF1, ATG14, MIS12, EXOSC8, HSPA9, BRD7, YIPF6, CSE1L, DENND11, ADAM22, FMR1, SECISBP2, CLPX,
PRMT3, NEK3, CPSF6, GRK3, ZBTB26, TRMT13, ZNF587, ARMC8, DMTF1, FBXO21, PRP4K, CRKL, CBR4, RFXAP, GATAD2B, DYRK1A, AGO1, TMED8, ZNF708, DDX55, XPO7, PROM1, TEFM, RAD21, TRMT11,
CSRNP2, ANP32E, ZSCAN25, MRPL3, ZNF85, SMC3, QRSL1, THAP12, PPIG, ST8SIA2, ZNF35, OLA1, TAF4, LONRF1, SOCS2, POLG2, TTI1, ZNF92, SIN3A, SCYL3, ING3, RAD1, ZNF33A, ZFR, PPWD1,
RP11-382A20.3, SAV1, LEPROTL1, SPIN1, IKZF5, USP46, VPS36, MAPK8, LRPPRC, ETV3, CNOT4, CPAP, UPF3A, EPM2AIP1, TENT2, UBN2, USP42, POGK, LUC7L3, SLC25A40, GCFC2, DDHD2, OTUD3, ECD, DUS4L,
DHX35, WDR48, DERA, PLAA, SENP1, ZNF532, DBR1, NCBP3, ZNF155, POLR2D, WAC, MSI2, TFDP2, ARID2, HNRNPH3, C8orf44, PNISR, TOPBP1, LIAS, PKP2, MYSM1, CWC25, AGO4, ZC3H8, LUC7L,
HMGXB4, CWC22, ZNF7, ATL2, SLC35F1, ZCCHC14, NKAPD1, TTC17, ANGEL2, TSEN15, ATMIN, ARL14EP, CTNND1, SLC7A6OS, CSTF1, BMPR1A, SYNRG, NUP155, MED21, DDX46, SEC61A2, STAU1, ZRANB2, GZF1, RBAK,
PCCA, KPNA4, ZSCAN9, RIOK1, USP16, XPA, CNOT9, MEIOC, CSNK2A2, DDX52, EIF5, PPP2CA, PRDM1, FAM120B, TAF3, OARD1, RAD54L2, ORC2, ZSWIM6, RBM17, PNN, EIF2A, DCLRE1A, PSTK, ZNF138

Transcription factor: NR2C1 (nuclear receptor subfamily 2 group C member 1)
